Organism: Caenorhabditis elegans
Source: WormBase phenotype annotations

Genes whose perturbation gives this phenotype (1):
- ref-2 (Zinc finger transcription factor ref-2): (allele) WBPaper00053165

Phenotype: extra dopaminergic neuron
Animals produce an excess number of dopaminergic neurons compared to controls.
Identifier: WBPhenotype:0002509
Parent terms: is a extra neuron
